Organism: Homo sapiens
Source: Human Phenotype Ontology gene annotations

Genes with this phenotype in their diseases (2):
- GJA1 (gap junction protein alpha 1): Autosomal dominant palmoplantar keratoderma and congenital alopecia (ORPHA:1010, frequent)
- LORICRIN (loricrin cornified envelope precursor protein): Keratoderma hereditarium mutilans with ichthyosis (ORPHA:79395, very frequent)

Phenotype: Digital constriction ring
A narrow segment of significantly reduced circumference of a digit.
Identifier: HP:0010491
Synonyms: Amniotic constriction rings of digits
Parent terms: is a Amniotic constriction ring
